Organism: Homo sapiens
Source: RegNetwork

Targets (7):
GTF2E2 H2AC13 H3-3A MCM3 MCM4 NEK9 SREK1

Regulator: SUPT16H (SPT16 homolog, facilitates chromatin remodeling subunit)
